Organism: Homo sapiens
Source: DSigDB
Evidence: PubChem bioassay activity

Targets (20):
- GFER (growth factor, augmenter of liver regeneration)
- AR (androgen receptor): Potency 17.2379 uM; AR Potency (uM) 27.7149 uM; Ratio Potency (uM) 33.3603 uM; Potency 43.6412 uM
- GMNN (geminin DNA replication inhibitor): Potency 23.715 uM
- TAAR1 (trace amine associated receptor 1)
- CYP19A1 (cytochrome P450 family 19 subfamily A member 1): Potency 60.6336 uM
- CHRM4 (cholinergic receptor muscarinic 4)
- GNA15 (G protein subunit alpha 15)
- ESR1 (estrogen receptor 1): Potency 0.0004 uM; Ratio Potency (uM) 0.00100679 uM; Ratio Potency (uM) 0.00154883 uM; Potency 0.0039 uM
- CYP3A4 (cytochrome P450 family 3 subfamily A member 4): Potency 10.0 uM
- NFE2L2 (NFE2 like bZIP transcription factor 2): Ratio Potency (uM) 10.7823 uM; Potency 29.8493 uM
- HSPB1 (heat shock protein family B (small) member 1): Ratio Potency (uM) 54.941 uM
- MDM2 (MDM2 proto-oncogene)
- SLC5A7 (solute carrier family 5 member 7): IC50 12.5893 uM
- NR1H4 (nuclear receptor subfamily 1 group H member 4): Potency 39.8107 uM; Potency 44.6684 uM
- NR3C1 (nuclear receptor subfamily 3 group C member 1)
- TNNT2 (troponin T2, cardiac type)
- MDM4 (MDM4 regulator of p53)
- APAF1 (apoptotic peptidase activating factor 1)
- TNNC1 (troponin C1, slow skeletal and cardiac type)
- TNNI3 (troponin I3, cardiac type)

Compound: diethylstilbestrol
